# regulation of G2/M transition of mitotic cell cycle

Organism: Schizosaccharomyces pombe
Source: Gene Ontology annotations
Aspect: biological process
Evidence codes: EXP inferred from experiment; IMP mutant phenotype

Any signaling pathway that modulates the activity of a cell cycle cyclin-dependent protein kinase to modulate the switch from G2 phase to M phase of the mitotic cell cycle.

Genes annotated directly (2):
- dis2 (type 1 serine/threonine-protein phosphatase catalytic subunit Dis2): involved in, EXP PMID:23333317
- cdc13 (G2/M B-type cyclin Cdc13): involved in, IMP PMID:2908246

Further genes annotated to more specific terms (59):
- mre11 (Mre11 nuclease)
- hta1 (histone H2A alpha)
- clp1 (Cdc14 family protein phosphatase Clp1)
- mus81 (Holliday junction resolvase subunit Mus81)
- dnt1 (nucleolar protein Dnt1)
- cmk2 (MAPK-activated protein kinase Cmk2)
- arf6 (ADP-ribosylation factor-like protein Arf6)
- ark1 (aurora kinase)
- mrc1 (claspin)
- hta2 (histone H2A beta)
- hus1 (checkpoint clamp complex protein Hus1)
- sty1 (mitogen-activated protein kinase Sty1)
- tor2 (TORC1 serine/threonine protein kinase Tor2)
- fin1 (NIMA-like serine/threonine protein kinase Fin1)
- igo1 (serine/threonine protein phosphatase inhibitor Igo1)
- wis1 (mitogen-activated protein kinase kinase Wis1)
- ctp1 (CtIP family endonuclease)
- cdc25 (protein tyrosine phosphatase Cdc25)
- hsk1 (Dbf4(Dfp1)-dependent protein kinase Hsk1)
- cdr2 (serine/threonine protein kinase Cdr2)
- cmk1 (calcium/calmodulin-dependent protein kinase Cmk1)
- rad17 (RFC-like checkpoint protein Rad17)
- sid2 (serine/threonine protein kinase (NDR family) Sid2)
- pab1 (serine/threonine protein phosphatase PP2A regulatory subunit B-55 Pab1)
- srk1 (MAPK-activated protein kinase Srk1)
- pyp3 (protein tyrosine phosphatase Pyp3)
- ssp1 (calcium/calmodulin-dependent (CaMKK) protein kinase Ssp1)
- rad25 (14-3-3 protein Rad25)
- nbs1 (Mre11 complex BRCT domain subunit Nbs1)
- zds1 (zds family phosphatase type A regulator Zds1)
- tor1 (TORC2 serine/threonine protein kinase Tor1)
- set9 (histone lysine H4-K20 methyltransferase Set9)
- rad3 (ATR checkpoint kinase Rad3)
- plo1 (Polo kinase Plo1)
- dfp1 (Hsk1-Dfp1 kinase complex regulatory subunit Dfp1)
- rad24 (14-3-3 protein Rad24)
- rad4 (BRCT domain protein Rad4)
- mpr1 (histidine-containing response regulator phosphotransferase Mpr1)
- mcs4 (response regulator Mcs4)
- chk1 (protein kinase Chk1)
- mdb1 (BRCT domain protein Mdb1)
- ppk18 (serine/threonine protein kinase Ppk18)
- csk1 (cyclin-dependent kinase-activating kinase Csk1)
- cut12 (protein Cut12)
- ase1 (antiparallel microtubule cross-linking factor Ase1)
- nif1 (SEL1/TPR repeat protein, protein kinase inhibitor Nif1)
- crb2 (DNA repair protein)
- rad9 (checkpoint clamp complex protein Rad9)
- pom1 (DYRK family cell polarity protein kinase Pom1)
- cds1 (replication checkpoint kinase cds1)
- mik1 (M phase inhibitor protein kinase Mik1)
- sck2 (serine/threonine protein kinase S6K family Sck2)
- rfc2 (DNA replication factor C complex subunit Rfc2)
- syt22 (guanyl-nucleotide exchange factor)
- cdr1 (serine/threonine protein kinase (NIM1 family) Cdr1/Nim1)
- sin1 (MAP kinase-interacting protein Sin1)
- rad1 (checkpoint clamp complex protein Rad1)
- wee1 (protein kinase Wee1)
- ppa2 (serine/threonine protein phosphatase PP2A catalytic subunit Ppa2)

Identifier: GO:0010389
Synonyms: regulation of mitotic entry
Parent terms: is a regulation of mitotic cell cycle phase transition; is a regulation of cell cycle G2/M phase transition
Regulates: regulates G2/M transition of mitotic cell cycle
Child terms with annotated genes: positive regulation of G2/M transition of mitotic cell cycle (21); negative regulation of G2/M transition of mitotic cell cycle (46)
